manganese ion binding
Pseudomonas aeruginosa PAO1, Gene Ontology annotations

Binding to a manganese ion (Mn).

Identifier: GO:0030145
Synonyms: manganese binding; Mn binding
Parent terms: is a transition metal ion binding
Aspect: molecular function
Evidence codes: IBA biological aspect of ancestor; IDA direct assay; IEA electronic annotation

Genes annotated directly (4):
- sodA: enables, IDA PMID:8244935; IEA
- PA1865 (Fanconi-associated nuclease): enables, IDA PMID:25319828
- PA1792 (UDP-2,3-diacylglucosamine hydrolase): enables, IDA PMID:27609419; IEA
- pgm (2,3-bisphosphoglycerate-independent phosphoglycerate mutase): enables, IEA; IBA

Genes annotated directly: enables, IEA (8):
PA3175, pepA, rnhB, PA5023, PA1823, catB, pepP, ribB
